Organism: Homo sapiens
Source: miEAA, NPInter mature

microRNAs (48):
hsa-miR-22-3p, hsa-miR-2355-5p, hsa-miR-516a-3p, hsa-miR-188-3p, hsa-miR-340-3p, hsa-miR-133b, hsa-miR-19a-3p, hsa-miR-3148, hsa-miR-548t-5p, hsa-miR-664a-3p, hsa-miR-518e-3p, hsa-miR-20a-3p, hsa-miR-519c-3p, hsa-miR-106a-3p, hsa-miR-2113, hsa-miR-513a-3p, hsa-miR-410-3p, hsa-miR-1252-5p, hsa-miR-519b-3p, hsa-miR-204-3p, hsa-miR-520a-3p, hsa-miR-142-3p, hsa-miR-328-3p, hsa-miR-4311, hsa-miR-20b-3p,
hsa-miR-3126-3p, hsa-miR-145-3p, hsa-miR-106b-3p, hsa-miR-527, hsa-miR-19b-1-5p, hsa-miR-522-3p, hsa-miR-32-3p, hsa-miR-605-5p, hsa-miR-519a-3p, hsa-miR-526b-3p, hsa-miR-499a-3p, hsa-miR-4282, hsa-miR-211-3p, hsa-miR-548u, hsa-miR-93-3p, hsa-miR-4277, hsa-miR-518a-3p, hsa-miR-523-3p, hsa-miR-17-3p, hsa-miR-1251-5p, hsa-miR-519d-3p, hsa-miR-149-3p, hsa-miR-5195-3p

microRNA set: MRPL17
